Organism: Homo sapiens
Source: Rat Genome Database disease ontology annotations
Evidence codes: IAGP association of genotype and phenotype

Genes annotated directly (1):
- MSTO1 (misato mitochondrial distribution and morphology regulator 1): IAGP from ClinVar; IAGP from OMIM; IAGP from ClinVar PMID:16199547; 3 more

Disease: mitochondrial myopathy and ataxia
A mitochondrial DNA depletion syndrome characterized by cerebellar ataxia, congenital muscle involvement with histologic findings ranging from myopathic to dystrophic, and pigmentary retinopathy that has material basis in homozygous or compound heterozygous mutation in the MSTO1 gene on chromosome 1q22.
Identifier: DOID:0070750
Synonyms: mitochondrial myopathy-cerebellar ataxia-pigmentary retinopathy syndrome; MMYAT; MSTO1-related condition; MSTO1-related disorder
Parent terms: is a autosomal recessive disease; is a cerebellar ataxia; is a mitochondrial DNA depletion syndrome; is a mitochondrial myopathy
